enzyme binding
Rattus norvegicus, Gene Ontology annotations

Binding to an enzyme, a protein with catalytic activity.

Identifier: GO:0019899
Parent terms: is a protein binding
Child terms with annotated genes: protease binding (163); adenylate cyclase binding (15); DEAD/H-box RNA helicase binding (8); kinase binding (865); phosphatase binding (234); thioesterase binding (10); succinate-semialdehyde dehydrogenase binding (1); acrosin binding (5); histone acetyltransferase binding (31); glutamate-cysteine ligase catalytic subunit binding (1); zymogen binding (3); lipase binding (11); histone deacetylase binding (128); phospholipase binding (27); small protein activating enzyme binding (5); ubiquitin-like protein ligase binding (334); ubiquitin-like protein conjugating enzyme binding (32); DNA topoisomerase binding (4); GTP cyclohydrolase binding (1); nitric-oxide synthase binding (24); GTPase binding (337); ATPase binding (100); RNA polymerase binding (111); DNA polymerase binding (24); histone methyltransferase binding (19); deaminase binding (1)
Aspect: molecular function
Further genes annotated only to more specific terms: 1854
Evidence codes: IBA biological aspect of ancestor; IDA direct assay; IEA electronic annotation; IMP mutant phenotype; IPI physical interaction; ISO sequence orthology; ISS sequence or structural similarity

Genes annotated directly (109):
- Calu (calumenin): enables, IDA PMID:15075329
- Slc18a2 (solute carrier family 18 member A2): enables, IPI with Ddc PMID:19903816; IPI with Th PMID:19903816
- Sirt1 (sirtuin 1): enables, IPI with Parp1 PMID:19470756; ISO
- Ddx5 (DEAD-box helicase 5): enables, IDA PMID:19224332
- Fxn (frataxin): enables, IPI with Aco2 PMID:15247478
- Pde4d (phosphodiesterase 4D): enables, IPI with Egln1 PMID:22975349; IPI with UniProtKB:P59722 (occurs in fetal cardiomyocyte) PMID:22975349
- Phkg1 (phosphorylase kinase catalytic subunit gamma 1): enables, IDA PMID:3953807; IDA PMID:6281247
- Snca (synuclein alpha): enables, IPI with Th PMID:11943812; IPI with Ddc PMID:16981894; IEA; ISO
- Rps19bp1 (ribosomal protein S19 binding protein 1): enables, IBA; IEA; ISO
- Hspa8 (heat shock protein family A (Hsp70) member 8): enables, IPI with Eno1 PMID:21958194; ISO
- Slc12a3 (solute carrier family 12 member 3): enables, IPI with Pdia3 PMID:11832422
- Ephx1 (epoxide hydrolase 1): enables, IPI with Cyp1a1 PMID:10891369
- Sry3b2 (sex-determining region Y protein 3B2): enables, IPI with RGD:1551988 PMID:16904257
- Bcr (BCR activator of RhoGEF and GTPase): enables, IPI with RGD:1316156 PMID:10403766
- Eno1 (enolase 1): enables, IPI with Eno2 (occurs in membrane raft; occurs in hippocampal neuron) PMID:14499952; IPI with Eno2 PMID:15041191
- Trio (trio Rho guanine nucleotide exchange factor): enables, IPI with Pam PMID:15331630
- Akt1 (AKT serine/threonine kinase 1): enables, IPI with UniProtKB:Q61409 PMID:10454575
- Ptk2b (protein tyrosine kinase 2 beta): enables, IPI with Cbl PMID:16945503
- Glud1 (glutamate dehydrogenase 1): enables, IPI with Acat1 PMID:1684101
- Mecp2 (methyl CpG binding protein 2): enables, IPI with Dnmt1 PMID:12473678
- Alox5ap (arachidonate 5-lipoxygenase activating protein): enables, IPI with Alox5 PMID:19075240
- Phkg2 (phosphorylase kinase catalytic subunit gamma 2): enables, IDA PMID:1370475; IDA PMID:6281247; IDA PMID:6809757
- Ccs (copper chaperone for superoxide dismutase): enables, IDA PMID:10964676
- Hmga2 (high mobility group AT-hook 2): enables, IPI with RGD:1332134 PMID:11390395
- Sirt3 (sirtuin 3): enables, IPI with Sod2 PMID:24505357
- Acat1 (acetyl-CoA acetyltransferase 1): enables, IPI with Glud1 PMID:1684101
- Ehhadh (enoyl-CoA hydratase and 3-hydroxyacyl CoA dehydrogenase): enables, IPI with UniProtKB:P00432 PMID:16781659; IEA; ISO
- Hmox1 (heme oxygenase 1): enables, IPI with Por PMID:15516695
- Cav3 (caveolin 3): enables, IPI with Ptgs2 PMID:16479074
- Oaz1 (ornithine decarboxylase antizyme 1): enables, IDA PMID:12359729
- Gmps (guanosine monophosphate synthase): enables, IDA PMID:3436958
- Ywhae (tyrosine 3-monooxygenase/tryptophan 5-monooxygenase activation protein, epsilon): enables, IPI with St3gal4 PMID:8694795; ISO
- Nme1 (NME/NM23 nucleoside diphosphate kinase 1): enables, IPI with Ldhb PMID:17572440
- Prkab2 (protein kinase AMP-activated non-catalytic subunit beta 2): enables, IPI with Gstm1, Gstp1 PMID:23741294
- Slc25a4 (solute carrier family 25 member 4): enables, IPI with Ppid PMID:12077116
- Trak2 (trafficking kinesin protein 2): enables, IPI with Ogt PMID:12435728
- Grb2 (growth factor receptor bound protein 2): enables, IPI with Cbl PMID:9259313
- Aip (AHR interacting HSP90 co-chaperone): enables, IPI with Pde4a PMID:12810716
- Hk3 (hexokinase 3): enables, IPI with RGD:737496 PMID:11068878
- Smad3 (SMAD family member 3): enables, IPI with Parp1 PMID:22073128
- Lyn (LYN proto-oncogene, Src family tyrosine kinase): enables, IPI with Dlgap2 PMID:14529711; IPI with Plscr1 PMID:18579528; IPI with Syk PMID:8190127; IPI with Dnm1 PMID:8757630; 2 more
- Sod2 (superoxide dismutase 2): enables, IPI with Sirt3 PMID:24505357
- Rnf146 (ring finger protein 146): enables, IPI with Parp1 PMID:24842055
- Cuta (cutA divalent cation tolerance homolog): enables, ISO; ISS PMID:10954708
- Kalrn (kalirin, RhoGEF kinase): enables, IPI with Pam PMID:8910496
- Plcd1 (phospholipase C, delta 1): enables, IPI with Tgm2 PMID:12054611; IPI with Tgm2 PMID:16709602
- Ppp1r3c (protein phosphatase 1, regulatory subunit 3C): enables, IMP PMID:11716774
- Esr2 (estrogen receptor 2): enables, IPI with Dnmt1 PMID:19683557; ISO
- Atxn10 (ataxin 10): enables, IPI with Ogt PMID:16714295
- Got2 (glutamic-oxaloacetic transaminase 2): enables, IDA PMID:3997814
- Cyp1a1 (cytochrome P450, family 1, subfamily a, polypeptide 1): enables, IDA PMID:10891369; IPI with Ephx1 PMID:10891369; IPI with Por PMID:11350928
- Igf2r (insulin-like growth factor 2 receptor): enables, IDA PMID:11247783
- Ugt1a1 (UDP glucuronosyltransferase family 1 member A1): enables, IDA PMID:17965520; IBA; ISO
- Ppp1r3b (protein phosphatase 1, regulatory subunit 3B): enables, IMP PMID:11716774; IPI with UniProtKB:P00489 PMID:7498521; IDA PMID:7720853
- Alb (albumin): enables, IPI with Ca2 PMID:10350214
- Ugt1a7c (UDP glucuronosyltransferase 1 family, polypeptide A7C): enables, IBA
- Mst1 (macrophage stimulating 1): enables, IPI with Pcmt1 PMID:23647599
- Npm2 (nucleophosmin/nucleoplasmin 2): enables, IDA PMID:11481036
- Plscr1 (phospholipid scramblase 1): enables, IPI with Lyn PMID:18579528; IPI with Syk PMID:18579528; ISO
- Slc4a2 (solute carrier family 4 member 2): enables, IPI with RGD:1315034 PMID:17652430
- Ppid (peptidylprolyl isomerase D): enables, IPI with Ptges3 PMID:9488468
- Notch1 (notch receptor 1): enables, ISS; IEA; ISO
- Rassf9 (Ras association domain family member 9): enables, IPI with Pam PMID:9837933
- Serinc1 (serine incorporator 1): enables, IPI with UniProtKB:P38616 PMID:16120614; IPI with UniProtKB:P40054 PMID:16120614
- Nos1 (nitric oxide synthase 1): enables, IPI with Arg2 PMID:16537391
- Nme2 (NME/NM23 nucleoside diphosphate kinase 2): enables, IPI with Ldha PMID:17572440
- Ppp1r3d (protein phosphatase 1, regulatory subunit 3D): enables, IMP PMID:11716774
- Dynll1 (dynein light chain LC8-type 1): enables, IPI with Glul PMID:14760703
- Gldc (glycine decarboxylase): enables, IPI with Gcsh PMID:6778858
- Plg (plasminogen): enables, IPI with Eno1 PMID:7964722; ISO
- Uhmk1 (U2AF homology motif kinase 1): enables, IPI with Pam PMID:8910496
- Parp1 (poly (ADP-ribose) polymerase 1): enables, IPI with Sirt1 PMID:19470756; IEA; ISO
- Por (cytochrome p450 oxidoreductase): enables, IPI with Cyp1a1 PMID:11350928; IPI with Hmox1 PMID:15516695; IPI with UniProtKB:P05177 PMID:15680923; IPI with UniProtKB:P05181 PMID:15680923; 5 more
- Src (SRC proto-oncogene, non-receptor tyrosine kinase): enables, IPI with mt-Nd2 PMID:15069201; ISO
- Capn3 (calpain 3): enables, IPI with UniProtKB:P05064 PMID:18676612
- Esr1 (estrogen receptor 1): enables, IPI with Hsd17b10 PMID:19422801; IPI with Parp1 PMID:23493398; ISO
- Crk (CRK proto-oncogene, adaptor protein): enables, IPI with Cbl PMID:9348226; IEA
- Eno2 (enolase 2): enables, IPI with Eno1 (occurs in membrane raft; occurs in hippocampal neuron) PMID:14499952; IPI with Eno1 PMID:15041191
- Txn1 (thioredoxin 1): enables, IPI with RGD:732119 PMID:20536427
- Egln1 (egl-9 family hypoxia-inducible factor 1): enables, IPI with Pde4d PMID:22975349; IPI with Pde4d (occurs in fetal cardiomyocyte) PMID:22975349
- Capn1 (calpain 1): enables, IPI with Atp5f1a PMID:20850499
- Arrb1 (arrestin, beta 1): enables, IPI with RGD:736102 PMID:12399592; IEA
- Ugt1a3 (UDP glycosyltransferase 1 family, polypeptide A3): enables, IBA
- Npm1 (nucleophosmin 1): enables, IDA PMID:11481036; IPI with Dffb PMID:15893727
- Slc18a1 (solute carrier family 18 member A1): enables, IPI with Th PMID:19903816
- Dhcr24 (24-dehydrocholesterol reductase): enables, ISS; IEA; ISO
- Gckr (glucokinase regulator): enables, IMP PMID:11756407; IPI with Gck PMID:16186382
- Thy1 (Thy-1 cell surface antigen): enables, IPI with Lyn PMID:8666426
- Fkbp1a (FKBP prolyl isomerase 1A): enables, IPI with Eno1, Pkm PMID:17877381
- Fyn (FYN proto-oncogene, Src family tyrosine kinase): enables, IPI with Cbl PMID:12231245; IEA; ISO
- Grin1 (glutamate ionotropic receptor NMDA type subunit 1): enables, IPI with mt-Nd2 PMID:15069201
- Slc4a1 (solute carrier family 4 member 1 (Diego blood group)): enables, IPI with RGD:1315034 PMID:17652430; IPI with Gapdh PMID:20980406
- Ldb3 (LIM domain binding 3): enables, IPI with Pgm1 PMID:19377068
- Akap6 (A-kinase anchoring protein 6): enables, IPI with UniProtKB:Q08499 PMID:15182229
- Sod1 (superoxide dismutase 1): enables, IPI with P4hb PMID:23061969
- Vapb (VAMP associated protein B and C): enables, ISS; IEA; ISO
- P4hb (prolyl 4-hydroxylase subunit beta): enables, IPI with Sod1 PMID:23061969
- Hnrnph1 (heterogeneous nuclear ribonucleoprotein H1): enables, IPI with RGD:1606343 PMID:22488727
- Slc4a3 (solute carrier family 4 member 3): enables, IPI with RGD:1315034 PMID:17652430
- Mapt (microtubule-associated protein tau): enables, IPI with Fkbp4 PMID:20133804; ISO
- Cycs (cytochrome c, somatic): enables, IDA PMID:7918531
- Capn2 (calpain 2): enables, IPI with Atp5f1a PMID:20850499
- Ppp2ca (protein phosphatase 2 catalytic subunit alpha): enables, IPI with Hmgcr PMID:18031790
- Pde4dip (phosphodiesterase 4D interacting protein): enables, IPI with Pde4d PMID:11134006
- Ilf3 (interleukin enhancer binding factor 3): enables, IPI with Prmt1 PMID:10749851
- Syne1 (spectrin repeat containing nuclear envelope protein 1): enables, IDA PMID:15652351; ISO
- Ptges3 (prostaglandin E synthase 3): enables, IPI with Ppid PMID:9488468
- Sry (sex determining region Y): enables, IPI with RGD:1551988 PMID:16904257
- Gcsh (glycine cleavage system protein H): enables, IPI with Gldc PMID:6778858

Genes annotated directly: enables, IEA; ISO (129):
Pms1, Kmt2e, U2af2, Rfc5, Spdl1, Rcor1, Pcna, Cbs, Nr5a1, Ldb1, Traf2, Pten, Cnot12, Sqstm1, Ank2, Gstm4, Rfc2, Tspan5, Ranbp9, Phf6, Cd40, Itgb3, Hnrnpul1, Ywhab, Blzf1,
Mdm2, Mettl6, Rara, Ccar2, Creb1, Ank1, Cntnap2, Psenen, Ern1, Parp14, Macroh2a1, Gstm5, Rb1, Znhit6, Axin1, Zfp346, Jund, Plcb1, Msh6, Mat2b, Map3k13, Noxo1, Nod2, Hspa2, Tspan10,
Hacd3, Xrcc4, Tnks2, Ywhah, Tspan15, Dis3l, Duoxa2, Luc7l2, Tgfb1, Dvl1, Mcm2, Csf3, Cad, Mcm8, Abl1, Cd4, Hand1, Prkca, Rbm47, Parp9, Scnm1, Hlcs, Ube4b, Tspan33, Mms19,
Mlec, Cpsf1, Tspan14, Pias1, Dtx3l, Bace1, App, Nr2e1, Snx12, Igbp1, Atf7, Flcn, Tulp3, Wdr70, Mcm10, Phldb3, Stub1, Cops5, Wwox, Npc2, Prkdc, Supt5h, Iqcb1, Arrb2, Adora2a,
Lonp2, Krt79, Fntb, Stbd1, Ryr2, Axin2, Ccnd1, Rfc4, Pycard, Stc2, Hoxa9, Nop14, Mid1, Map2k7, Tut1, Fnip1, Tfeb, Foxo4, Trib3, Eif2ak3, Cat, Terf2, Prkch, Cbx4, Marchf6,
Ptpn1, Hspa9, Polb, Prkn

Genes annotated directly: enables, ISO (213):
A2m, Abcd1, Abl2, Acsl6, Adrb2, Akirin2, Ankmy2, Apba3, Aph1a, Apoa1, Apoa2, Apoa5, Apoe, Ar, Arpc4, Asb4, Atf6, Atg3, Atp2a2, Atp5if1, Birc5, Blnk, Brca1, Brd4, Cabyr,
Cacna1c, Casc3, Cav1, Cbx1, Cbx3, Cdh2, Cftr, Cotl1, Ctnnb1, Ctnnbl1, Cyb5a, Cyp1a2, Cyp2c6, Cyp2c6v1l1, Cyp2e1, Cyp3a2, Daxx, Dcph1, Ddc, Dffb, Dnmt3l, Duoxa1, Dym, Egfr, Egr1,
Fnta, Gapdh, Gbp1, Gmppa, Golga7b, Golph3, Gstm1, Gstm2, H2ac1, H2ac10, H2ac12, H2ac18, H2ac20, H2ac21, H2ac23, H2ac25, H2ac4, H2aj, H2ax, H2bc12, H2bc9, Hacd1, Hacd2, Hacd4, Hdac1,
Hdac10, Hdac2, Hdac3, Hdac6, Hif1a, Hinfp, Hist1h2ac, Hist1h2af, Hist1h2ah, Hist1h2ai, hist1h2ail2, Hist1h2al1, Hist1h2an, Hist2h2aa2, Hmga1, Hspa1a, Hspa1b, Hspa5, Hspd1, Hyal2, Il6r, Jun, Kat8, Kdm1a, Kdm4c,
Kpnb1, Lamb1, Lamp1, Lamp2, Laptm5, Ldb2, Lgals5, LOC100910554, LOC134485234, Mapk14, Mapk8, Marchf7, Mcm9, Mdm4, Mef2d, Mid2, Mlh1, Msh3, Msn, Mst1r, Mylk, Myod1, N4bp2l2, Ncoa6, Ndufaf7,
Nedd4, Nfkbia, Nkx2-1, Nlrp1a, Notch2, Notch3, Noxa1, Ogg1, Park7, Parp4, Pawr, Pcbp2, Pcca, Pdcd2, Pdgfrb, Pebp1, Pex5, Pex7, Pgr, Phb1, Pkp3, Plaur, Plscr4, Pold1, Pparg,
Ppp3ca, Prima1, Prkcd, Prkce, Prkra, Prmt1, Prmt8, Prtn3, Ptgs2, Pus7, Rac1, Rack1, Rad51, Rad9a, Raf1, Rcor2, Rcor3, Rela, Rpa2, Rps2, Rps3, Rxra, Ryr1, Sars1, Scarb2,
Scn5a, Selenos, Serpinb3a, Slc27a2, Slpi, Snrpd3, Snw1, Sort1, Stat1, Stat4, Suds3, Sumo1, Taf10, Tal1, Tarbp2, Tbp, Tep1, Tf, Th, Thrb, Tmbim6, Tmsb4x, Tp53, Tspan17, Ttn,
Tuba4a, Ube2i, Ugt1a9, Usf1, Usp22, Vhl, Vopp1, Vsir, Wdr76, Xrcc1, Yes1, Zfhx3, Zfp36

Genes annotated directly: enables, IEA (11):
AABR07043897.1, Dlg1, Gstm7, Kit, Rasa1, Rps3l1, Tnfaip3, Traf3, Traf4, Trib1, Xiap

Genes annotated directly: enables, ISS; ISO (5):
Eif4e, Plce1, Btg1, Hdhd2, Ppp3cb

Genes annotated directly: enables, IBA; ISO (4):
- Ugt1a2 (UDP glucuronosyltransferase 1 family, polypeptide A2)
- Ugt1a5 (UDP glucuronosyltransferase family 1 member A5)
- Ugt1a6a (UDP glucuronosyltransferase family 1 member A6a)
- Ugt1a8 (UDP glucuronosyltransferase family 1 member A8)
